# Severe intellectual disability and progressive spastic paraplegia

Organism: Homo sapiens
Source: DisGeNET, curated associations
Class: Disease or Syndrome

Associated genes (4):
- AP4B1 (adaptor related protein complex 4 subunit beta 1): score 0.32; ORPHANET; 2 papers
- AP4M1 (adaptor related protein complex 4 subunit mu 1): score 0.30; ORPHANET; 1 papers
- AP4S1 (adaptor related protein complex 4 subunit sigma 1): score 0.30; ORPHANET; 1 papers
- AP4E1 (adaptor related protein complex 4 subunit epsilon 1): score 0.30; ORPHANET; 2 papers

UMLS: C4755264
